Organism: Homo sapiens
Source: Harmonizome dataset CTD Gene-Chemical Interactions
Set type: chemical
Association: gene-chemical associations by manual literature curation
Measurement: association by literature curation

Genes (1):
ESRRA

Gene list: cyazofamid
A member of the class of imidazoles carrying dimethylsulfamyl, cyano, chloro and 4-tolyl substituents at positions 1, 2, 4 and 5 respectively. A fungicide used mainly for controlling Oomycete and Plasmodiophora diseases on potatoes and tomatoes. It is a skin and eye irritant and is moderately toxic to birds, most aquatic organisms, honeybees and earthworms. (Chemical Entities of Biological Interest Ontology, CHEBI_81841)
Link: http://ctdbase.org/detail.go?type=chem&acc=C465366
